Organism: Bos taurus
Source: Gene Ontology annotations
Aspect: molecular function
Evidence codes: IEA electronic annotation

Genes annotated directly (1):
- CMTR2: enables, IEA

GO term: methyltransferase cap2 activity
Catalysis of the reaction: a 5'-end (N(7)-methyl 5'-triphosphoguanosine)-(2'-O-methyl-ribonucleoside)-(ribonucleotide) in mRNA or snRNA + S-adenosyl-L-methionine = a 5'-end (N(7)-methyl 5'-triphosphoguanosine)-(2'-O-methyl-ribonucleoside)-(2'-O-methyl-ribonucleotide) in mRNA or snRNA + S-adenosyl-L-homocysteine + H+. This activity catalyzes the methylation of the ribose on the second transcribed nucleotide of mRNAs and snRNAs.
Identifier: GO:0120550
Synonyms: cap2-MTase activity
Parent terms: is a O-methyltransferase activity; is a RNA methyltransferase activity
